decreased skeletal muscle fiber size
Mus musculus, Mouse Genome Informatics, Mammalian Phenotype annotations of single-gene genotypes

decrease in the size of the large multinucleated cells that make up the skeletal muscles

Identifier: MP:0009400
Synonyms: decreased skeletal muscle fibre size; reduced skeletal muscle fiber size; reduced skeletal muscle fibre size
Parent terms: is a abnormal skeletal muscle fiber size
Child terms with annotated genes: decreased skeletal muscle fiber diameter (43); skeletal muscle fiber atrophy (29)

Genes whose perturbation gives this phenotype (45):
- Lep (leptin): Lep<ob>/Lep<ob> PMID:19528970
- Ark2n (arkadia (RNF111) N-terminal like PKA signaling regulator 2N): Ark2n<em1Wehi>/Ark2n<em1Wehi> PMID:35882232
- Eif3f (eukaryotic translation initiation factor 3, subunit F): Eif3f<tm1(KOMP)Vlcg>/Eif3f<+> PMID:31026345
- Sypl2 (synaptophysin like 2): Sypl2<tm1Hta>/Sypl2<tm1Hta> PMID:10613905
- Foxn1 (forkhead box N1): Foxn1<nu>/Foxn1<nu> PMID:15694130
- Dusp1 (dual specificity phosphatase 1): Dusp1<tm1Brv>/Dusp1<tm1Brv> PMID:20371627
- Hspd1 (heat shock protein 1 (chaperonin)): Hspd1<Gt(OST171441)Lex>/Hspd1<+> PMID:23466696
- Epg5 (ectopic P-granules 5 autophagy tethering factor): Epg5<tm1Ygz>/Epg5<tm1Ygz> PMID:23479740
- Adamts10 (ADAM metallopeptidase with thrombospondin type 1 motif 10): Adamts10<em1Cbal>/Adamts10<em1Cbal> PMID:30060141
- Cebpb (CCAAT/enhancer binding protein beta): Cebpb<tm3Nerl>/Cebpb<tm3Nerl> PMID:19805133
- Dnajb4 (DnaJ heat shock protein family (Hsp40) member B4): Dnajb4<em1Sngi>/Dnajb4<+> PMID:36512060
- Agtpbp1 (ATP/GTP binding protein 1): Agtpbp1<pcd-6J>/Agtpbp1<pcd-6J>
- Lmna (lamin A): Lmna<tm2.1Gbon>/Lmna<tm2.1Gbon> PMID:22090424; Lmna<tm1.2Yxz>/Lmna<tm1.2Yxz> PMID:23998933; Lmna<Gt(S7-1F1)Sor>/Lmna<Gt(S7-1F1)Sor> PMID:21818413
- Npl (N-acetylneuraminate pyruvate lyase): Npl<em1Avps>/Npl<em1Avps> PMID:37390204
- Magel2 (MAGE family member L2): Magel2<tm1Stw>/Magel2<tm1Stw> PMID:27436578
- Lmod3 (leiomodin 3 (fetal)): Lmod3<em1Eno>/Lmod3<em1Eno> PMID:25774500
- Dnm2 (dynamin 2): Dnm2<tm1.1Ics>/Dnm2<tm1.1Ics> PMID:20858595; Dnm2<tm1.1Ics>/Dnm2<+> PMID:20858595; Dnm2<tm4.1Ics>/Dnm2<+> PMID:32809972
- Ep300 (E1A binding protein p300): Ep300<tm1Reck>/Ep300<+> PMID:14517256
- Mnx1 (motor neuron and pancreas homeobox 1): Mnx1<tm4(cre)Tmj>/Mnx1<+> PMID:23263861
- Mtm1 (X-linked myotubular myopathy gene 1): Mtm1<tm1Itl>/Y PMID:22068590; Mtm1<Gt(OST290577)Lex>/Y PMID:23109424
- Mbnl3 (muscleblind like splicing factor 3): Mbnl3<tm1.1Sws>/Mbnl3<tm1.1Sws> PMID:23660517; Mbnl3<tm1.1Sws>/Y PMID:23660517
- Myoz2 (myozenin 2): Myoz2<tm1Eno>/Myoz2<tm1Eno> PMID:15543153
- Matr3 (matrin 3): Matr3<em1Tcp>/Matr3<em1Tcp> PMID:33082323
- Dmd (dystrophin, muscular dystrophy): Dmd<mdx>/Dmd<mdx> PMID:26566673
- Sod2 (superoxide dismutase 2, mitochondrial): Sod2<tm1Cje>/Sod2<tm1Cje> PMID:15721992
- Afg3l2 (AFG3-like AAA ATPase 2): Afg3l2<par>/Afg3l2<par> PMID:18337413; Afg3l2<Emv66>/Afg3l2<Emv66> PMID:18337413
- Runx3 (runt related transcription factor 3): Runx3<tm1Yg>/Runx3<tm1Yg> PMID:28829946
- Mbnl2 (muscleblind like splicing factor 2): Mbnl2<Gt(RRK149)Byg>/Mbnl2<Gt(RRK149)Byg> PMID:18213585
- Smn1 (survival motor neuron 1): Smn1<tm5(Smn1/SMN2)Mrph>/Smn1<tm5(Smn1/SMN2)Mrph> PMID:22802075
- Klhl40 (kelch-like 40): Klhl40<tm1.1Itl>/Klhl40<tm1.1Itl> PMID:25940086
- Pus1 (pseudouridine synthase 1): Pus1<tm1.1Mdf>/Pus1<tm1.1Mdf> PMID:27197761
- Myoz1 (myozenin 1): Myoz1<tm1Eno>/Myoz1<tm1Eno> PMID:18846255
- Ighmbp2 (immunoglobulin mu DNA binding protein 2): Ighmbp2<em1Cll>/Ighmbp2<em1Cll> PMID:34726235
- Scn8a (sodium channel, voltage-gated, type VIII, alpha): Scn8a<7J>/Scn8a<7J>
- Pomgnt1 (protein O-linked mannose beta 1,2-N-acetylglucosaminyltransferase): Pomgnt1<tm1Stk>/Pomgnt1<tm1Stk> PMID:19114101
- Arhgap26 (Rho GTPase activating protein 26): Arhgap26<Gt(OST135790)Lex>/Arhgap26<Gt(OST135790)Lex> PMID:25019370
- Prkab2 (protein kinase, AMP-activated, beta 2 non-catalytic subunit): Prkab2<tm1.1Grst>/Prkab2<tm1.1Grst> PMID:20855892
- Ltn1 (listerin E3 ubiquitin protein ligase 1): Ltn1<lister>/Ltn1<lister> PMID:19196968
- Ryr1 (ryanodine receptor 1, skeletal muscle): Ryr1<tm1Tno>/Ryr1<tm1Tno> PMID:7515481
- Dst (dystonin): Dst<dt-37J>/Dst<dt-37J>
- Selenon (selenoprotein N): Selenon<tm1.2Mred>/Selenon<tm1.2Mred> PMID:21858002
- Chchd10 (coiled-coil-helix-coiled-coil-helix domain containing 10): Chchd10<em3Dpn>/Chchd10<em3Dpn> PMID:35700042
- Tars3 (threonyl-tRNA synthetase 3): Tars3<em1Smoc>/Tars3<em1Smoc> PMID:37059185
- Neb (nebulin): Neb<tm1.1Hgra>/Neb<tm1.1Hgra> PMID:23715096; Neb<m1Anu>/Neb<m2Anu> PMID:32066503
- Tnnt1 (troponin T1, skeletal, slow): Tnnt1<tm1Jin>/Tnnt1<tm1Jin> PMID:24445317; Tnnt1<tm1.2Jin>/Tnnt1<tm1.2Jin> PMID:24445317

Further genes annotated to more specific terms (53):
Acta1, Als2, Ar, Asah1, Barx2, Bub1b, Capn3, Cfap276, Chat, Clcc1, cod, Col13a1, Col25a1, Cth, Des, Dmpk, Dock1, Fbn2, Fhl1, Fzd4, Gmppa, Itga7, Lamc1, Ldb3, Morc2a,
Myh3, Myh4, Pabpn1, Parl, Pax7, Plaa, Plec, Plpp7, Ppp3cb, R3hdml, Rer1, Rps6kb1, Scyl1, Ski, Slc18a3, Slc6a6, Slc6a8, Stim1, Tcap, Trim32, Trim72, Ttn, Ttpa, Usp19, Vapb,
Vegfa, Wasf1, Zfp106
